Gene set: antibody staining reduced WBPhenotype:0000425
Species: Caenorhabditis elegans
Database: WormEnrichr library Phenotypes WormBase 2018
Set type: genes associated with a phenotype

Genes (92):
tfg-1 par-5 smf-2 daf-18 dnc-2 mig-14 egl-45 unc-40 acs-1 car-1 egl-46 atg-7 arx-5 mrg-1 zwl-1 let-60 sec-16A.1 fnci-1 lin-15B lin-11 cat-1 bub-3 rack-1 set-16 cat-4
lpin-1 ego-1 ham-2 unc-73 air-2 C08C3.7 icp-1 vab-1 oma-1 fncm-1 fcd-2 eat-16 sem-4 rsbp-1 htp-3 lin-15A scc-2 lin-56 pgl-1 bar-1 rnp-8 unc-30 vab-10 met-2 ash-2
mel-28 rec-8 par-3 arx-1 him-1 emc-6 unc-7 unc-17 emr-1 ham-1 wsp-1 dpy-19 ham-3 unc-105 zyg-9 bmk-1 sex-1 goa-1 dlc-1 tac-1 spn-4 bub-1 pal-1 egl-44 tlk-1
ocrl-1 egl-43 egl-20 coh-3 npp-2 oma-2 amph-1 ama-1 wdr-5.1 unc-86 hcp-1 smf-1 npp-6 hyls-1 egl-5 npp-10 mig-1
